Gene set: decreased oligodendrocyte progenitor number
Species: Mus musculus (genes given as human orthologs)
Database: Harmonizome dataset MPO Gene-Phenotype Associations
Description: fewer cells that differentiate into a type of glial cell in the central nervous system (Mammalian Phenotype Ontology, MP_0000954)
Link: http://www.informatics.jax.org/searches/Phat.cgi?id=MP:0000954
Set type: phenotype
Association: gene-phenotype associations from phenotyping studies of knockout mice
Measurement: association by various assays depending on phenotype

Genes (7):
CNTF CXCR2 HOXB2 IGF1R OLIG2 PDGFRA SLC17A5
